UCGGGGA
Mus musculus, miEAA, miRBase Seed family mature

microRNAs (2):
- mmu-miR-6966-5p
- mmu-miR-542-5p
